# cellular response to UV

Organism: Mus musculus
Source: miEAA, miRPathDB GO Biological process mature

microRNAs (3):
mmu-miR-1a-3p, mmu-miR-206-3p, mmu-miR-222-3p
